Organism: Homo sapiens
Source: Alliance of Genome Resources disease annotations
Evidence codes: IAGP association of genotype and phenotype; IEA electronic annotation

Associated genes (2):
- TPM2 (tropomyosin 2): implicated, IAGP
- MYL11 (myosin light chain 11): implicated via orthology, IEA based on mylpfa (Dre)

Disease: distal arthrogryposis type 1A
A distal arthrogryposis type 1 that has material basis in heterozygous mutation in the TPM2 gene on chromosome 9p13.3.
Identifier: DOID:0111597
Synonyms: DA1A
Parent terms: is a autosomal dominant disease; is a distal arthrogryposis type 1
